# endopolyphosphatase activity

Organism: Aspergillus nidulans FGSC A4
Source: Gene Ontology annotations
Aspect: molecular function
Evidence codes: IBA biological aspect of ancestor; IEA electronic annotation

Catalysis of the reaction: polyphosphate + n H2O = (n+1) oligophosphate. The product contains 4 or 5 phosphate residues.

Genes annotated directly (2):
- ANIA_06251 (polyphosphatase DDP1): enables, IEA
- ANIA_01148 (endopolyphosphatase): enables, IBA; IEA

Identifier: GO:0000298
Parent terms: is a pyrophosphatase activity
